# ESTROGEN RESISTANCE

Organism: Homo sapiens
Source: DisGeNET, all sources
Class: Disease or Syndrome

Score 0.3 or more (1):
- ESR1 (estrogen receptor 1)

Score 0.1 to 0.3 (2):
TMEM59, CCDC170

Score below 0.1, mostly text-mined (27):
EGFR, BCAR1, BCAR3, AR, BCL2, CDC42, ERBB2, ERBB3, FOXM1, GPER1, CCN1, INSR, NEDD9, PIK3CA, PIK3CB, PIK3CD, PIK3CG, PRL, RTN1, S100A1, S100B, SHOX, TFF3, ZFYVE9, SLC39A6,
RTN4, SPECC1

UMLS: C3809250
